Organism: Homo sapiens
Source: DGIdb

Targets (4):
- GRIA2 (glutamate ionotropic receptor AMPA type subunit 2): blocker; GuideToPharmacology
- GRIA4 (glutamate ionotropic receptor AMPA type subunit 4): blocker; GuideToPharmacology
- GRIA1 (glutamate ionotropic receptor AMPA type subunit 1): blocker; GuideToPharmacology
- GRIA3 (glutamate ionotropic receptor AMPA type subunit 3): blocker; GuideToPharmacology

Compound: ARGIOTOXIN
